Cell type: Neutrophils, Spinal cord
Species: Mus musculus
Database: singleCellBase
Papers: Neonatal microglia-organized scar-free spinal cord repair
Tissue: Spinal cord

Markers, PMID 33029008 (2):
- S100a9 (S100 calcium binding protein A9 (calgranulin B))
- S100a8 (S100 calcium binding protein A8 (calgranulin A))
